# MXI1 (MAX interactor 1, dimerization protein)

Organism: Homo sapiens
Source: ChEA3 tissue library, colon
Content: genes co-expressed with the factor in samples of this tissue

Co-expressed genes (300):
TDP2, ABHD3, LRRC1, UGP2, MACIR, FAM47E-STBD1, PTPRR, TLCD4, EPB41L4B, APPL2, AHCYL2, HHLA2, RAVER2, SGK2, SLC17A4, HIGD1A, GPA33, MIER3, TMCC3, CDKN2B, KRCC1, PPARG, CHP1, SH3BGRL2, RETSAT,
XK, PKIB, CNNM4, GALNT12, TPMT, CDH17, GPD1L, TSPAN3, PAQR8, LYPD8, CASP7, GRAMD2B, EPCAM, MOB3B, AKAP19, ACOX1, CGN, CAMK2N1, KRT20, EGLN3, TMEM45B, ABHD17C, SRI, MTMR11, RFK,
PLS1, SLC22A5, TMEM37, BKGD, PHLPP2, SLC35D2, TRIM36, VAV3, PDCD4, NR1I2, HEPH, PDCD6IP, ACSS2, LIPH, CLIC5, DSG2, PTPRH, CCDC68, MGLL, LGR4, PADI2, SPATS2L, STRADB, MYO1D, SMIM14,
MARVELD3, NAT1, GLTP, TTC22, BPNT1, GPBP1L1, CMAS, OPN3, PAFAH2, NAT2, CD164, FXYD3, MCU, TMEM236, SLC26A3, CA4, PEX11A, ATP8B1, CD2AP, SLC35D1, PLAC8, SLC25A23, RBM47, CLDN23, PPM1A,
LRRC19, GOLPH3L, GDE1, NEURL1B, DYRK2, CDS1, SLC16A9, PAPSS2, SGPP2, SLAMF6P1, SCIN, DSC2, RIOK3, EIF4E3, EHHADH, CORO2A, PDE8A, LGALS4, CTNND1, TMEM144, FAM110C, PAG1, PLCD1, AKR1B10, FBXO34,
ABCG2, CIPC, LRRC66, SLC67A2, IRF6, CDH1, RNF103, GAREM1, NIPAL2, ARHGAP42, AK3, BTNL8, VDR, TRPM6, EPS8, MMUT, SLC25A24, SLC41A2, SLC25A43, FAR2, WSB2, SUCLG2, CLCN2, ABCD3, CLMN,
FZD5, GNAQ, NBR1, BCL2L15, IGSF3, BMP3, MTM1, CHP2, SLC26A2, FUCA1, HSD17B11, VIPR1, MAOA, NAPEPLD, CMBL, ERBB3, PRDX6, LIMA1, PRR15, PGM1, WSCD1, PWWP2A, TOX3, HNF4A, ETFDH,
SLC9A2, EMP1, PACSIN2, LANCL3, MBOAT1, EGLN1, CLRN3, AMACR, MYZAP, ATP1B1, C1orf21, OR2S1P, MGST3, TMIGD1, SPPL2A, PTK6, CAPN2, FGFR2, MYO5B, SLC30A10, TJP3, CAPN5, ALDH18A1, NDFIP2, SLC2A13,
AOC1, PYROXD1, SLC35A3, GUCA2A, OSBPL1A, UQCRC2, IGSF9, SDCBP2, DDX60, NAAA, LRRC31, MGAT4A, SLC4A4, KIF16B, TMEM87B, SLC44A1, GUCY2C, MKRN1, SLC44A4, TEF, SH3D19, SLC9A3, TMPRSS2, P2RY1, PLEKHH1,
DHX32, COBL, CYP4F12, KCNK5, DTX4, OTULINL, PLEKHG6, C1orf115, CA12, MIA2, SLC35B3, DLG3, UBL3, SOWAHB, RAB9A, SLC22A23, IQGAP2, KLF3, CKMT1A, ARPIN-AP3S2, SLC51A, SYTL4, CDC42SE2, SEPSECS, TPRG1L,
SOWAHA, PLEKHA7, ESRP1, RHOU, CHPT1, TMEM253, HPGD, RAB5B, VAPA, HMGCS2, TPD52, CD24, GALM, RP11-172C16.5, GALNT7, INAVA, PARM1, TP53INP2, CPT1A, EXOC3, STX3, WASL, PIGZ, GALNT3, LNX2,
CMPK1, IFNGR2, PLA2G4F, FMO4, ARHGAP44, PANK1, PRSS12, GHITM, PPP1R14D, BARX2, VILL, FAM13A, LDHD, MEP1A, JOSD1, IL22RA1, PLCD3, PSEN1, BCKDHB, STK24, FMO5, CA2, CTDSP2, NDRG1, SCNN1A
